Organism: Homo sapiens
Source: Harmonizome dataset HMDB Metabolites of Enzymes
Set type: metabolite
Association: protein-metabolite associations by manual literature curation
Measurement: association by literature curation

Genes (34):
APOA1, APOA4, APOA5, APOB, APOC3, APOE, CD36, CEL, CES1, CETP, CPT1A, CPT1B, CPT2, DGAT1, DGAT2, LIPA, LIPC, LIPE, LIPF, LIPG, LPL, MGLL, MOGAT1, MOGAT2, MOGAT3,
MTTP, P4HB, PLB1, PNLIP, PNLIPRP1, PNLIPRP2, PNPLA3, PNPLA4, SLC27A1

Set: TG(20:4(5Z,8Z,11Z,14Z)/22:1(13Z)/22:5(4Z,7Z,10Z,13Z,16Z))
Link: http://www.hmdb.ca/metabolites/HMDB54158
